Relations of Homo sapiens SLC43A3 in curated interaction databases, through Pathway Commons

SLC43A3 interacts with ANK2 (IntAct) [PMID 26496610]; AP1S2 (IntAct/BioGRID) [PMID 26496610]; APOB (BioGRID) [PMID 33961781]; ARL6IP6 (BioGRID) [PMID 33961781]; ATP11C (BioGRID) [PMID 33961781]; ATP13A3 (BioGRID) [PMID 33961781]; ATP5F1B (BioGRID) [PMID 33961781]; ATP5F1C (BioGRID) [PMID 33961781]; ATP5PF (BioGRID) [PMID 33961781]; CHST15 (IntAct/BioGRID) [PMID 26496610]; CIT (BioGRID) [PMID 31586073]; DAB2 (BioGRID) [PMID 33961781]; ENDOD1 (BioGRID) [PMID 33961781]; HTR1B (BioGRID) [PMID 33961781]; IFITM1 (BioGRID) [PMID 33961781]; KDELR1 (BioGRID) [PMID 33961781]; KRBOX4 (IntAct/BioGRID) [PMID 26496610]; LAMC3 (BioGRID) [PMID 21988832]; LGALS3 (BioGRID) [PMID 33961781]; LIMCH1 (BioGRID) [PMID 33961781]; MBOAT1 (IntAct/BioGRID) [PMID 26496610]; MFSD8 (BioGRID) [PMID 33961781]; NASP (IntAct/BioGRID) [PMID 26496610]; RABL3 (BioGRID) [PMID 33961781]; RIGI (BioGRID) [PMID 32513696].
SLC43A3 interacts with RPS27A (BioGRID) [PMID 33961781]; SH2D3C (IntAct/BioGRID) [PMID 31980649]; SIGMAR1 (BioGRID) [PMID 33961781]; SPPL2B (BioGRID) [PMID 33961781]; STRN (IntAct/BioGRID) [PMID 26496610]; SURF4 (BioGRID) [PMID 33961781]; SYNGR1 (BioGRID) [PMID 33961781]; TGOLN2 (BioGRID) [PMID 35696571]; TRIM25 (BioGRID) [PMID 29117863]; TSPAN15 (BioGRID) [PMID 33961781]; TTR (BioGRID) [PMID 33961781]; UBA52 (BioGRID) [PMID 33961781]; UBB (BioGRID) [PMID 33961781]; UBC (BioGRID) [PMID 33961781]; VCP (IntAct/BioGRID) [PMID 27762274, 32814053]; VMA21 (BioGRID) [PMID 33961781]; WNK2 (IntAct/BioGRID) [PMID 30021884].